Organism: Homo sapiens
Source: miEAA, NPInter precursor

microRNAs (4):
- hsa-mir-448
- hsa-mir-122
- hsa-mir-421
- hsa-mir-216b

microRNA set: NONHSAG026658
